microRNA set: Dsc1
Species: Mus musculus
Database: miEAA, miRTarBase mature

microRNAs (1):
mmu-miR-471-5p
